Organism: Homo sapiens
Source: miEAA, miRPathDB GO Molecular function mature

microRNAs (2):
hsa-miR-19a-3p, hsa-miR-4463

microRNA set: ion channel inhibitor activity
